# GO0008083 growth factor activity

Organism: Rattus norvegicus
Source: miEAA, miRWalk GO mature

microRNAs (18):
rno-miR-1-3p, rno-miR-34a-5p, rno-miR-331-3p, rno-miR-30c-5p, rno-miR-124-3p, rno-miR-322-5p, rno-miR-133a-3p, rno-miR-9a-5p, rno-miR-320-3p, rno-let-7d-5p, rno-miR-133b-3p, rno-miR-494-3p, rno-miR-290, rno-miR-99a-5p, rno-miR-134-5p, rno-miR-206-3p, rno-miR-376b-5p, rno-miR-214-3p
